Organism: Caenorhabditis elegans
Source: Alliance of Genome Resources curated wild-type expression

Genes expressed here (1):
- cav-1 (Caveolin;Caveolin-1): (Nematoda Life Stage, expression assay) PMID:33005882

Further genes annotated to more specific terms (238):
aak-2 acdh-7 agr-1 air-1 alg-1 ampd-1 ant-1.1 apa-2 arf-1 ari-1.1 B0507.1 baz-2 blmp-1 C23H4.6 cacn-1 cca-1 cdh-4 ced-10 ced-5 cfim-2 cgef-1 chn-1 cki-1 cog-1 coh-1
crml-1 csk-1 cutl-10 cye-1 D2045.9 daf-1 daf-12 daf-15 daf-3 daf-5 daf-8 ddo-3 ddx-17 dgn-1 din-1 dre-1 dsh-2 ect-2 egl-36 egrh-1 elt-3 enol-1 ephx-1 epn-1 erd-2.1
ergi-2 evl-20 exc-6 exc-9 F08D12.7 F08G12.1 F20D1.3 F33H2.3 F53E4.1 fax-1 fli-1 flwr-1 frm-4 gas-1 gem-1 gid-1 glb-12 gln-6 gly-18 gpa-15 him-4 hlh-12 hlh-2 hsp-4 hst-2
ife-4 imph-1 inx-19 isp-1 K10C3.4 kcc-1 kcc-2 klp-20 lag-2 lat-1 let-2 let-418 let-60 let-7 lin-12 lin-13 lin-15B lin-25 lin-4 lnkn-1 lrk-1 lsm-6 lst-1 madf-11 mai-2
mbk-1 mboa-7 mct-6 mek-1 mett-10 mig-2 mig-22 mig-5 mig-6 mir-237 mir-240 mir-241 mir-243 mir-246 mir-247 mir-259 mir-359 mir-53 mir-71 mir-785 mir-786 mir-797 mir-80 mir-83 mir-84
moc-1 mtm-1 nab-1 nduf-9 nhr-112 nhr-20 nhr-48 nid-1 nmy-2 nonu-1 ntfc-1 ntl-2.1 ost-1 otub-1 pak-1 pars-2 pat-2 pat-4 pcm-1 pde-2 pdhb-1 pha-4 pink-1 pix-1 pkhm-2
ppk-1 ppk-2 pptr-1 pqbp-1.1 puf-8 puf-9 pxf-1 R02E4.1 R07E5.7 R08E3.3 R12E2.13 rab-1 rack-1 rer-1 rme-6 rnf-121 rpl-11.2 rpl-24 rpl-32 rpl-34 rpm-1 rsp-8 sel-10 sel-9 set-2
seu-1 sex-1 sft-4 sftb-2 siah-1 smo-1 smp-1 snb-1 snr-5 sorb-1 sqv-7 src-1 stn-1 suca-1 sygl-1 sys-1 T10B11.6 T24H10.1 tag-123 tag-77 tat-2 tat-3 tat-4 tat-6 tbc-1
tbc-11 tbc-3 ten-1 tmed-10 tni-1 trak-1 tre-2 ttc-7 uaf-2 ubq-2 unc-27 unc-40 unc-5 unc-50 unc-53 unc-59 unc-61 unc-64 unc-73 unc-80 vab-3 vig-1 vpr-1 vps-37 vps-52
W01A11.1 W08F4.3 wdr-23 wdr-5.1 wrk-1 wrt-3 xnp-1 Y41D4A.4 Y54F10AL.1 Y54F10BM.3 zfp-2 ztf-16 ztf-7

Structure: gonad arm
A lobe of the gonad. In a monodelphic gonad, there is one arm, whereas in a didelphic gonad, there are two arms.
Identifier: WBbt:0008629
Parent terms: is a Tissue
Child terms with annotated genes: anterior gonad arm (232); posterior gonad arm (209)
